# lung alveolus development

Organism: Danio rerio
Source: Gene Ontology annotations
Aspect: biological process
Evidence codes: ISS sequence or structural similarity

The process whose specific outcome is the progression of the alveolus over time, from its formation to the mature structure. The alveolus is a sac for holding air in the lungs; formed by the terminal dilation of air passageways.

Genes annotated directly (2):
- phf14 (PHD finger protein 14): involved in, ISS
- tcf21 (transcription factor 21): involved in, ISS

Identifier: GO:0048286
Synonyms: alveolarization; alveologenesis
Parent terms: is a animal gross anatomical part developmental process; part of lung development
